Organism: Homo sapiens
Source: Harmonizome dataset DISEASES Text-mining Gene-Disease Association Evidence Scores 2025
Set type: disease
Association: gene-disease associations from automated text-mining of biomedical literature
Measurement: association by text-mining

Genes (39):
DCXR, LTF, PRTN3, BPI, LEMD3, MYOM3, DECR2, AZU1, PRICKLE1, DEFB104B, DEFB104A, CRP, JAGN1, VPS26C, TP63, LACRT, MUC5AC, LCN1, DEFB1, CLCN4, DEFB4A, DEFA6, CAMP, MUC7, PRICKLE3,
MUC4, KRT10, KRT3, CD4, RAB39B, PRICKLE2, DEFA5, TFF3, MME, MPO, TNF, BCL6, IFNG, MLLT1

Gene set: Dacryocystitis
